Organism: Homo sapiens
Source: MSigDB 2026.2.Hs, GO biological process

Members (18):
- IL12A (interleukin 12A)
- MSH2 (mutS homolog 2)
- MME (membrane metalloendopeptidase)
- CDKN1A (cyclin dependent kinase inhibitor 1A)
- CRIP1 (cysteine rich protein 1)
- RELA (RELA proto-oncogene, NF-kB subunit)
- DSG1 (desmoglein 1)
- MFAP4 (microfibril associated protein 4)
- IL12B (interleukin 12B)
- MAPK11 (mitogen-activated protein kinase 11)
- NLRP1 (NLR family pyrin domain containing 1)
- HYAL1 (hyaluronidase 1)
- HYAL2 (hyaluronidase 2)
- STK11 (serine/threonine kinase 11)
- MAP3K20 (mitogen-activated protein kinase kinase kinase 20)
- IVL (involucrin)
- MAPK14 (mitogen-activated protein kinase 14)
- HYAL3 (hyaluronidase 3)

Set: GOBP_RESPONSE_TO_UV_B
response to UV-B
Exact source: GO:0010224
